Transcription factor: SKIL (SKI like proto-oncogene)
Species: Homo sapiens
Database: ChEA3 tissue library, endocrine glands
Content: genes co-expressed with the factor in samples of this tissue

Co-expressed genes (300):
NUFIP2, RLF, ZNF654, ADAM17, ZBED6, CBL, RP11-767N6.2, MYSM1, UBXN7, ZNF292, MXD1, MEX3C, RP11-393I2.2, RBM15, REST, RASAL2, KPNA4, MARK2P8, CCNT1, CELF1, ARL5B, CHD1, LCORL, MTND5P26, MORC3,
DDX6, ZBTB11, HMGB1P14, CTD-2540L5.9, TET3, AGFG1, SAMD8, ATG14, MFAP3, TRPM7, RBM27, ADAM20, CBX5P1, ERBIN, ELL, UBR4, GEM, ADNP2, PUM1, SCYL2, SRP72P2, RP11-1070B7.3, RP11-737O24.3, B3GNT5, CHD2,
RP11-392O18.2, DIP2B, SRFBP1, MTND4P32, GATAD2B, BTBD1, PPP1R15A, ZNF35, HECA, RAB8B, RBM12, NFAT5, TATDN1P1, ZNF207, TEX10, GCNT7, NPAT, TET2, ZBTB34, POU2F1, CCNT2, ZNF644, GAPVD1, ZSCAN20, MED13,
ZNF805, LIN54, KLHL11, RC3H1, NUP58, ZSWIM6, SBNO1, TMPRSS15, CLTC, ARIH1, ARHGAP12, NEMP1, MOB1A, SIRT1, ARHGAP5, SMG1, WDR49, USP36, LAMP2, ZNF670, ZNF878, BRAF, HECTD2, ZSWIM4, UBE4A,
ZNF473, CTBP2P8, PEAK1, ZNF441, NUP153, CREBRF, RLIM, KDM6A, AL136097.1, PTAR1, COX6A1P2, MTCYBP32, TUT7, RP11-201O14.1, RP11-18B3.2, SMCR8, GAS2L3, SP4, GNA13, ZBTB21, FHIP1A, RP11-575G13.2, KLHL24, SON, ZNF300,
KYAT1, TCF24, ZFYVE1, RP11-157K17.5, UHRF2, RCOR1, RPL21P121, RP11-529H22.1, ASH1L, TYRO3P, ZC3H11A, ZNF317, LPIN2, RP4-814D15.1, TMEM38B, ADAM21, RP11-397P13.6, ZNF800, PWWP2A, NEU1, NOTCH2, USP32, ATP8A2P2, SCAF8, MED1,
NFIL3, RNF114, POU5F1P4, SEC61A2, HRH1, MTATP6P19, POLR3D, SEC24A, ZKSCAN8, MEF2A, CCDC83, LARP1B, ATP11B, WDR26, PANK3, PI4K2A, FRYL, PPP1R15B, ZNF322P1, GPBP1L1, ZBTB40, OSBPL8, FOXN2, MAP3K19, YES1,
FBXO33, M6PR, RAPGEF6, BACH1, RPL12P24, SPAG9, RALGAPA1P1, ANKRD17, SNAPC1, ILRUN, RB1CC1, ELK1, NOTCH2NLA, USPL1, SOCS4, ATP13A3, MAPK6P3, TSC1, ZNF281, PPP1R12A, BRWD3, GAD2, DNTTIP2, ARL8B, VPS26C,
PDE12, AC004945.1, CBARP, TAF9, MKLN1, TMBIM6, NEDD4, SLC7A5P2, EAF1, OTUD3, SLC19A2, PNRC2P1, AC004980.7, ADCY10, KLHL15, SUMO4, FUBP1, NBPF19, ZBTB6, MTCO3P19, MIMS1, RELT, OVGP1, RRN3, AC006539.3,
CHIC1, AC009022.1, AC010240.2, MAFG, RP11-474L11.5, RP11-225N10.3, AC092641.2, RPL7AP65, HEXB, SLK, UBQLN1, ARL13B, RPRD1B, KANSL1, BAZ1A, ZFYVE26, HBP1, RBM48P1, LIN7C, PSEN1, FAM135A, RP11-544O24.2, HIF1A, SAMD11P1, RRAGD,
UBE2W, FERP1, DLX2, MIPEPP1, KCTD7, KHDC4, SWT1, FERMT2, RPL23AP30, ETF1, SYNJ1, RP11-156P1.2, LTN1, RAD17P2, CCDC93, AL590235.1, ZBTB10, RBM24, CTD-2410N18.5, TUFT1, PEX13, MAGEA3, LRRC8E, INTS2, FBXW7,
NOC3L, PPM1D, RP11-635N19.2, PNRC2, MAGEA2, RPS6KA3, AP004290.1, LEMD3, RP11-14I17.1, FTH1P15, VAPA, PAQR3, ZNF887P, GPC5, ALKBH1, RPS26P6, VEZF1, ZNF433, ODC1, IFRD1, UHMK1, RP11-192M23.1, CHRM4, MTCO2P19, ZNF782
